Relations of Homo sapiens TAC1 in curated interaction databases, through Pathway Commons

TAC1 interacts with ARHGEF40 (IntAct/HPRD) [PMID 16169070]; BAG6 (IntAct/BioGRID/HPRD) [PMID 16169070, 21900206]; CENPB (IntAct/BioGRID) [PMID 21900206]; CRELD2 (IntAct) [PMID 21900206]; DPP4 (IntAct) [PMID 21314817]; FAP (IntAct) [PMID 21314817]; FN1 (HPRD) [PMID 11342427]; MEP1A (HPRD) [PMID 11278902]; PLEC (IntAct/BioGRID) [PMID 30021884]; PREP (HPRD) [PMID 12603817]; TACR1 (BIND/BioGRID/HPRD) [PMID 8702757, 11786503, 12548712, 15911376]; TACR2 (BioGRID/HPRD) [PMID 7961636, 11786503]; TACR3 (BioGRID/HPRD) [PMID 8702757, 9272936]; XRCC6 (IntAct/BioGRID) [PMID 21900206].